# HMG20B (high mobility group 20B)

Organism: Homo sapiens
Source: ChEA3 tissue library, lung
Content: genes co-expressed with the factor in samples of this tissue

Co-expressed genes (300):
MFSD12, TROAP, GPX4, GSS, KCTD13, TMEM259, TFAP2A, CDC37, NDOR1, PRKAR1B, DAP3, ADRA2C, CACTIN, PPAN, PRCC, BCL2L12, IKBKG, CHTF18, CDCA3, SF3A2, FZR1, AURKB, DCAF15, PIAS4, GAPDH,
AJM1, FASTK, GLTPD2, ZNF653, KREMEN2, USP21, DAMA-236L13.20, HSPB1, CCDC137, TMEM39B, PYGL, GSTP1, PKMYT1, RNF126, SIRT6, RPS6KB2, TEKTIP1, RHOT2, FBXL6, RAD54L, USP39, RP11-196G11.1, BRME1, ADRM1, PCSK4,
FANCA, AUP1, GPR137, SHARPIN, DNAAF19, SACK1D, PMF1-BGLAP, GAS2L1, TRAIP, HYAL3, PPP1CA, PYM1, UQCRH, ISYNA1, IQGAP3, SGTA, CLTA, VAX2, DNMT3B, SRSF9, CTB-60B18.22, NOP2, DDX12P, PRRT1, MAGOHB,
UBE2C, WDR4, NOC4L, CHST13, DNAJC11, WDR18, CKS1B, DHX37, HJURP, THOP1, HGS, RCC1, RP11-474G23.1, RTEL1, TEKT4P2, DAPK3, RRP9, C6orf136, FBXW9, ADCK5, VARS1, SMG5, AC005307.3, MMP17, NDUFS2,
KIFC1, CCS, ATXN7L2, MED16, CLASRP, ST20-MTHFS, PSRC1, NAA10, KATNB1, DDX27, ACTR3B, SLC25A15, C1orf122, TCHH, BORCS8-MEF2B, SRSF2, NCKIPSD, SF3B4, LHPP, H3C10, AC006538.4, BOLA2P1, PLEKHN1, RP11-475E11.9, FLAD1,
MRPL37, TRMT1, IGF2BP3, JSRP1, TRPC4AP, GBX2, ROGDI, EFNA2, MYBBP1A, EZH2, TACC3, PNKP, GPS1, ZNF282, PTBP1, ACOT8, AC006486.9, RP11-77K12.1, C21orf58, SLC25A39, CPNE1, MTX1, PITX3, BABAM1, RP11-22B23.1,
PPP1R35, KIF22, METTL26, TRAP1, CTD-2139B15.1, FBF1, MECR, PFDN6, RRM2, TFAP2C, RP11-977G19.10, HNRNPAB, KRI1, MIIP, CDC20, FANCG, HROB, CRYBG2, ACYP1, CDCA8, ZDHHC12, PPIA, WRNIP1, CALR3, EMD,
REEP4, HAPLN2, ASPHD1, AC145212.1, WDR46, UBALD1, RFC5, EIF3G, HCG4P5, SYCP2L, PABIR2, ARF5, CTU2, PRKRIP1, MRPL38, KLF2P3, CTB-14A14.2, SHC1, DOHH, OR8B9P, KHDC4, PEX14, PMS2P1, CCDC61, RHOV,
UBE2S, GET3, CSNK1G2, NELFCD, ACAD9, TIMM44, GRHPR, CTB-60B18.23, TRMT61A, ZNF775, SNRPA, H2AC3P, GARIN5A, RHBDD3, SLX9, BUB1, ID3, EXOSC3, TUSC2, MEPCE, NUDC, RP11-109L13.5, MCIDAS, PHETA1, ZC3HC1,
LRPPRC, MOSPD3, RPS21, RAD51AP1, YJU2, MPND, TMSB10, TMEM217, PMS2P4, RING1, ACTB, USH1C, ATG4B, SSH3, BAD, CORO1B, TRAPPC14, FLYWCH2, ECI1, DUS1L, KIF4B, KPTN, PPIH, ALYREF, GRTP1,
CHERP, OR10AE3P, MAGOH, ABCF1, CCDC124, CIDEC, WHR1, NDUFV1, H2AC10P, SMIM10L1, H2BC7, CPTP, RP11-49P4.7, ST7L, OTX1, DLX2, REXO4, H2AC6, MAP3K14, PWP2, SPAG4, HOXD11, USP5, CLNS1A, GTF2H4,
WRAP53, FAHD2A, PTDSS2, COX6A1, CCDC51, PDSS1, TARBP2, UFSP1, BYSL, PUS1, MRPS34, POC1A, H1-10, NKX6-1, PANK4, DDA1, DGUOK, SLC4A3, INTS11, LLNLR-304A6.2, TEDC2, FSTL3, EMC6, CTPS1, H4C8
